# GO0015193 l proline transmembrane transporter activity

Organism: Homo sapiens
Source: miEAA, miRWalk GO mature

microRNAs (9):
hsa-miR-192-5p, hsa-miR-18a-5p, hsa-miR-124-3p, hsa-let-7b-5p, hsa-miR-484, hsa-miR-500a-5p, hsa-miR-335-5p, hsa-miR-615-3p, hsa-miR-215-5p
